Transcription factor: ZSCAN2 (zinc finger and SCAN domain containing 2)
Species: Homo sapiens
Database: ChEA3, Enrichr query co-occurrence library
Content: the 300 genes that most often appear with the factor in gene lists submitted for enrichment analysis

Co-occurring genes (298):
NCOA3, SOX4, BHLHE40, EGR1, HOOK2, LRIG1, DDIT4, ID3, CHD6, SMIM29, HHAT, ITM2C, PXDN, CELSR1, AURKB, CTDSP2, PKN1, PTP4A3, BMF, FOS, DLEC1, PLPPR3, BTG2, TXNIP, FGFR1,
PIGU, ST6GAL1, DDR2, DNPEP, HOOK1, DNMT3A, ATF3, TRAF3, MARCKSL1, EFNA2, TCF7L2, PDPK1, COLEC11, IRF2BP2, SMAD7, MRTFA, JUN, DPYSL2, TGIF1, VSIG2, FANCA, SERPINB8, ZFP36L1, ZFHX3, RHOB,
HECA, PRKCSH, JUNB, PRNP, ZFP36L2, SMAD3, KLF6, KDM5B, POLR1G, NPPC, DUSP12, HYAL1, BCL6, KLHL24, TINAGL1, DHRS3, MYC, ARID5B, DUSP6, PIK3IP1, JARID2, ETS1, CDKN1A, MEX3B, YPEL2,
NREP, ID2, POLR1B, VEGFA, GADD45A, FOXO3, FZD9, SGK1, DDOST, TSC22D3, BCL11A, TSC22D1, FBXO32, SOCS2, RERE, CCNG2, FOSL2, MLF2, ARRDC3, CHEK2, NEURL1, GDF15, H1-2, GATD3, NR4A1,
DUSP4, TNS3, JUP, NRP1, FOXN3, LONP1, ID1, GC, NUAK1, EFNA1, FOXO1, ZNF462, NAV2, ZBTB20, MDK, PBX1, BTG1, PRICKLE1, PIK3R1, MTSS1, CDC42EP3, NEDD4L, NCOR2, IRS2, GADD45G,
ZMIZ1, SOAT2, BBC3, RGS2, KLF13, ANK1, SEMA4B, MXD4, PDCD4, PMEPA1, BCL3, PTCH1, PNRC1, PATZ1, NFIL3, NFIB, YPEL3, NIBAN1, ZFP36, ETV5, SULF2, FOXP1, CXCR4, CLIP2, ATXN1,
FEM1C, PFKFB3, RNF144A, OSER1, PGF, SOCS3, ABCA1, CADPS2, CCND2, CXXC5, GBP2, NFIA, CACNA1A, NFKBIA, COQ8A, CBX2, TRIB1, NDRG1, LPIN1, KLF4, ST3GAL1, ABLIM1, MAF, NEDD9, ZHX2,
KLF9, EPRS1, LMO4, STMN1, ULK1, NR4A2, PAG1, PDE4B, NR2F2, KLF2, SREBF1, IGFBP4, MAFB, FOSB, PHLDA1, MYLIP, ZMYND8, SORL1, MEX3A, ZBTB16, MYCN, TTYH3, MFGE8, PGM2L1, TLE3,
TOB1, CEBPB, PLEKHO1, CYTH1, CD44, RARA, CXCL10, CITED2, ITGA6, SPRY1, TET1, EEIG1, ATP2B4, NFIX, RUNX1, PITPNC1, BAZ2B, JAG1, MELTF, MRPS12, PCDHB16, TSPAN13, PLK2, SLC43A2, BCL2L11,
NFE2L3, GABARAPL1, CSTB, SLC38A2, E2F2, AUTS2, HIVEP2, TNFAIP3, EGR2, LGALS3, BCL2, VCAN, ENC1, MXI1, GSN, NR1D1, PDE4D, SH3PXD2A, PTPRS, CCND1, AXIN2, KAT6B, ETS2, BAMBI, ACSF2,
DPYSL3, GSE1, FN1, ATP1B1, PBXIP1, AKAP13, PLEKHG2, PPM1H, TLE2, XBP1P1, DBN1, SBK1, ZMAT3, SEMA6C, PGAP3, TRIB2, CERK, CD55, THBS1, LPAR1, ADM, FADS1, SLC2A1, FBXL20, IRF2BPL,
KIF21B, ARRB1, NAPSA, PITRM1, MRC2, DACH1, CIRBP, CCN2, FLNB, THBS3, TENT5C, TTC28, ANK3, ABTB3, CSRP2, MYB, CBX7, FBF1, CTSC, PRDM1, HBP1, ZSWIM6, NT5DC2
